Organism: Macaca mulatta
Source: Gene Ontology annotations
Aspect: biological process
Evidence codes: IBA biological aspect of ancestor; IEA electronic annotation

Genes annotated directly (1):
- SLC30A5 (solute carrier family 30 member 5): involved in, IEA; IBA

Genes annotated directly: involved in, IBA; IEA (7):
- SLC30A7 (solute carrier family 30 member 7)
- MT3 (metallothionein 3)
- SLC39A7 (solute carrier family 39 member 7)
- SLC30A10 (solute carrier family 30 member 10)
- SLC39A13 (solute carrier family 39 member 13)
- SLC30A9 (solute carrier family 30 member 9)
- SLC30A1 (solute carrier family 30 member 1)

Genes annotated directly: involved in, IBA (12):
- A0A5F8A118
- A0A5F8A269
- LOC708874 (metallothionein 1 -like)
- LOC709273 (metallothionein 1A-like)
- LOC709451 (metallothionein 1-like)
- LOC709619 (metallothionein 1-like)
- LOC709712 (metallothionein 1H-like)
- MT1E (metallothionein 1E)
- MT1F
- MT1X (metallothionein 1X)
- MT2A (metallothionein 2A)
- MT4 (metallothionein 4)

Genes annotated directly: involved in, IEA (13):
SLC1A1, TMC8, SLC39A6, SLC39A4, SLC39A8, SLC39A14, SLC30A8, MCOLN1, SLC39A9, TMC6, ATP13A2, CBWD3, TMEM163

GO term: intracellular zinc ion homeostasis
A homeostatic process involved in the maintenance of a steady state level of zinc ions within a cell.
Identifier: GO:0006882
Synonyms: cellular zinc ion homeostasis
Parent terms: is a intracellular monoatomic cation homeostasis; is a inorganic ion homeostasis
